RPS6KA3
Homo sapiens, Harmonizome dataset Hub Proteins Protein-Protein Interactions

ribosomal protein S6 kinase, 90kDa, polypeptide 3. This gene encodes a member of the RSK (ribosomal S6 kinase) family of serine/threonine kinases. This kinase contains 2 non-identical kinase catalytic domains and phosphorylates various substrates, including members of the mitogen-activated kinase (MAPK) signalling pathway. The activity of this protein has been implicated in controlling cell growth and differentiation. Mutations in this gene have been associated with Coffin-Lowry syndrome (CLS). [provided by RefSeq, Jul 2008] (NCBI Entrez Gene Database, 6197)

Link: http://www.ncbi.nlm.nih.gov/gene/6197
Set type: hub protein
Association: protein-hub protein associations from aggregated protein-protein interaction data
Measurement: association by data aggregation

Genes (374):
ADRB2, PNISR, HMGN2, MAPT, AHNAK, LRBA, ATN1, SCN4A, CASKIN1, KCNE1, SASH3, FGFR3, PFKM, NCF1, ABCA1, TSC2, PTPN7, INCENP, PRKD1, MAP1A, AR, MYLK, E2F1, GRIK2, MEF2D,
NELFE, ATXN7, NBN, SDC2, GYS1, H3C1, SRF, TPH1, HES1, MEF2C, CHRNG, EIF2B5, SRC, SHANK2, DLGAP1, PPP1R14A, GSTK1, PPP1R8, CTR9, TRRAP, ARHGAP12, KIF1C, FOXO1, YWHAB, GABRG2,
CREBBP, SYN1, IRF2BPL, RIMS2, KRT18, MCC, RAP1GAP, COBL, TNNI3, METTL1, NOS3, CDK16, PKP4, AQP2, PHKA1, ATP2A2, VASP, RSF1, RRN3, PAH, CAMK1D, EIF2AK2, CFTR, CIT, FBP1,
RICTOR, RBM7, MAP1B, PLIN1, RYR2, MOCOS, BSN, MAP3K3, CACNA1S, MTOR, HTR2C, PTH2R, PPP1R9B, CLN3, STK11, GATAD2A, GRIN1, EXOSC2, EXOC2, ACO1, CAMK2G, CDKN1B, SPTBN4, YBX1, MYL9,
CREB1, NOLC1, ACIN1, PSMA5, HTR2A, ITGA4, SMARCC1, VCPIP1, SRSF10, S1PR1, STAT3, PRKD2, IFI16, MAGI1, PPP3CA, MAP2K1, PRP4K, EIF5B, CCND1, PRKAA1, CAPN1, SYNRG, DYNC1I1, DMTN, YWHAH,
WIPF1, CTDP1, PRKAR2B, DLGAP2, SEC24B, EMSY, ZNF106, THRA, PPIG, GABRB2, MAPK1, FOXO3, WARS1, DDX23, PNN, LBR, CYP2F1, CNOT12, SPAG9, SLC9A1, TP53, GRIN2D, TRIP12, CDKN1A, MAP1S,
FGF2, USP8, MAPK14, ANK2, ADAM17, HLA-A, RPS6KA3, NHERF1, OPRM1, MAPK8, SHANK1, HAND1, BAD, SMAD2, FOXO4, TOP2B, FOXL2, SF1, LATS1, ACLY, SRRM2, KCNK3, VIM, TMEM230, VTN,
TBC1D4, DLGAP4, PRKAR1B, PDC, ATF4, GRIN2B, GMFB, ADRA1B, TAF2, RIN1, PDE3B, IFNAR2, RAP1B, EPHB2, PHKB, SMAD3, PLEKHA6, DLG4, ATXN1, MAPK3, CHRND, NR4A1, ADD3, ITSN1, MAP2,
TERT, MARK1, RAF1, MDM2, NFKBIA, CIC, HIRIP3, NFATC2, THRAP3, PTGER4, DCLK1, ADD1, SRSF7, CEBPB, GABRB1, PAK2, SSTR3, SAP30, SRCIN1, CDC23, CTNND2, YTHDC1, H3-4, PCLO, BRAF,
TPX2, PDE1B, MBP, ABCB1, RYR1, RRAD, PRKAR2A, GTF3C1, GSK3B, CHEK1, NFATC4, PRDM2, DSP, YWHAZ, AANAT, FNBP1, FNBP4, PPP1R3A, IRS1, PDE4B, CSNK2B, PKLR, SKIC2, MAP3K11, AURKA,
DAB1, CLASRP, EVL, EIF2S1, EPB42, EPB41L2, UBA1, ETV1, EBAG9, LIPE, ITPR1, GSK3A, EPN2, ZFP36, EEF2K, FOS, PTPN12, LCP2, STMN1, UBN1, CDK13, HUWE1, PI4K2A, PUM2, HNF4A,
ARFGEF2, KIF23, MAP4K1, ZC3HC1, GPHN, TH, EIF4B, IRS2, BPTF, KCNH2, RBM15, LASP1, CARHSP1, PPP1R1A, FGFR1, TCAP, SPTBN1, SCN2A, PRKCQ, BCLAF1, PDS5B, ITPRID2, NES, PBRM1, DAPK1,
SMARCC2, CNP, CRYBA2, EPB41L1, ARHGEF2, ARFGEF3, CAMKK2, ABLIM1, ZBTB21, TJP2, TRIM28, SORBS1, SASH1, RPS6, LYAR, CACNA1C, CASP9, BCAS1, TRA2B, REL, PEA15, LMNA, H3-3B, CDK12, CDK5,
CDK1, HSF1, DNAJC5, WT1, PDPK1, PRKAB1, FLNA, CSNK1E, HSPB1, CRYAA, RANBP3, SRRM1, SRSF2, CFL2, MACF1, MET, CDC25A, IL1A, SNPH, ESR1, MAP3K8, PLCB3, HMGN1, CDC25C, CD44,
CPEB1, PFKFB2, TAL1, FYN, RBL2, NOS1, RPS6KA1, DCX, H1-3, JPH3, HDAC7, PDK1, HDAC4, TCF20, LMO7, H2BC14, PLEC, SLC24A2, BRD3, NEDD4, XPO1, MATR3, KIF2C, KLC2
